# sterol binding

Organism: Xenopus tropicalis
Source: Gene Ontology annotations
Aspect: molecular function
Evidence codes: IBA biological aspect of ancestor; IEA electronic annotation

Binding to a sterol, a steroid containing a hydroxy group in the 3 position, closely related to cholestan-3-ol.

Genes annotated directly (6):
- osbpl11 (oxysterol binding protein like 11): enables, IBA
- osbpl9 (oxysterol binding protein like 9): enables, IBA
- npc2 (Niemann-Pick disease, type C2): enables, IEA
- scap (SREBF chaperone): enables, IEA
- osbp (oxysterol binding protein): enables, IEA; IBA
- osbp2 (oxysterol binding protein 2): enables, IEA

Further genes annotated to more specific terms (35):
insig1 LOC116412463 stard3 osbpl2 osbpl8 gramd1a osbpl10 osbpl6 stard5 gramd1c soat2 stard3nl gpr141 osbpl1a gpr183 insig2 gramd1b erlin1 osbpl3 gpr183.2 tmem221 tmem97 npc1 star gpr17
npc1l1 soat1 stard4 LOC100496628 rorc cetp LOC101730739 LOC101733674 rora GPR205A

Identifier: GO:0032934
Parent terms: is a steroid binding
Child terms with annotated genes: oxysterol binding (11); cholesterol binding (27)
